lipid storage disease
Rattus norvegicus, Rat Genome Database disease ontology annotations

A lysosomal storage disease that involves the accumulation of harmful amounts of lipids (fats) in some of the body's cells and tissues.

Identifier: DOID:9455
Synonyms: inborn lipid storage disorder; lipidoses; Lipidosis; lipoidosis; lipoid storage diseas; steatosis
Parent terms: is a lipid metabolism disorder; is a lysosomal storage disease
Child terms with annotated genes: Farber lipogranulomatosis (2); Chanarin-Dorfman syndrome (2); lysosomal acid lipase deficiency (4); mucolipidosis (9); Siddiqi syndrome (1); Sjogren-Larsson syndrome (2); neuronal ceroid lipofuscinosis (76); sphingolipidosis (52); xanthomatosis (56); Phospholipidosis (1); steatotic liver disease (415)
Further genes annotated only to more specific terms: 580
Evidence codes: IEP expression pattern; ISO sequence orthology

Genes annotated directly (21):
- Ap1s1 (adaptor related protein complex 1 subunit sigma 1): ISO from CTD PMID:17175557
- Asah1 (N-acylsphingosine amidohydrolase 1): ISO from CTD PMID:15342952
- Asns (asparagine synthetase (glutamine-hydrolyzing)): ISO from CTD PMID:17175557
- Depp1 (DEPP autophagy regulator 1): ISO from CTD PMID:15342952
- Fabp1 (fatty acid binding protein 1): ISO from CTD PMID:15342952
- Fads2 (fatty acid desaturase 2): ISO from CTD PMID:21123845
- Fndc4 (fibronectin type III domain containing 4): ISO from CTD PMID:15342952
- Gdpd3 (glycerophosphodiester phosphodiesterase domain containing 3): ISO from CTD PMID:15342952
- Hpn (hepsin): ISO from CTD PMID:15342952
- Inhbe (inhibin subunit beta E): ISO from CTD PMID:17175557
- Lss (lanosterol synthase): ISO from CTD PMID:15342952
- Nr0b2 (nuclear receptor subfamily 0, group B, member 2): ISO from CTD PMID:15342952
- Nupr1 (nuclear protein 1, transcriptional regulator): ISO from CTD PMID:17175557
- Pparg (peroxisome proliferator-activated receptor gamma): ISO from CTD PMID:21123845
- Scd (stearoyl-CoA desaturase): ISO from CTD PMID:21123845
- Serpina3n (serpin family A member 3N): ISO from CTD PMID:15342952
- Slc2a3 (solute carrier family 2 member 3): ISO from CTD PMID:15342952
- Srebf1 (sterol regulatory element binding transcription factor 1): IEP PMID:17524234
- Srebf2 (sterol regulatory element binding transcription factor 2): IEP PMID:17524234
- Tagln (transgelin): ISO from CTD PMID:15342952
- Wipi1 (WD repeat domain, phosphoinositide interacting 1): ISO from CTD PMID:15342952
